Transcription factor: SIX6 (SIX homeobox 6)
Species: Homo sapiens
Database: ChEA3 tissue library, ovary
Content: genes co-expressed with the factor in samples of this tissue

Co-expressed genes (300):
SLC22A12, RP11-46I1.2, BRI3P1, RP11-670N15.2, RP11-325L12.3, EEF1B2P7, LGI3, CTB-180A7.8, CGB1, RP11-697E2.12, GSTP1P1, AP000593.5, AC004840.8, AC112497.1, RP11-644F5.12, RP11-496I2.7, MTCO2P8, FAM27E2, TECPR2, AP002884.2, RIPPLY1, GM2AP1, H4C10P, HLA-DPA2, NHLRC4,
GPR20, GLI2, CLCP1, RP11-552E4.5, RP11-496I2.4, RP11-736N17.11, NRTN, VWFP1, C1QTNF4, RP11-460E7.8, HOXD13, RP11-747H12.4, MED12, RP11-505K1.1, PRKACG, CACNG5, AC009014.3, CMTM5, RBMXL3, ACTR3BP6, ADRA1D, FOXD4, C1QL4, PCDHA2, AC007389.1,
VAX2, ASB12, NRXN2, RPL36P18, MICOS10P4, MYADML2, POM121B, RPL12P45, RP11-812E19.14, RAX2, GARS1P1, CENPVL3, KCNC1, ALX4, AC010975.2, SNX18P25, TSSK2, LYPLA1P2, RP11-231C14.6, LRRC4B, FOXP4, ARX, MCCD1P2, RP11-1E11.1, PCDHB18P,
ACP4, SH2D6, TBL2, TPBGL, GPR50, LHX5, WDR25, SCN5A, FOXD4L1, ATP2B3, WNT9A, SEMA3G, RPL5P7, MATN4, RP11-49P4.7, RP11-63K6.1, MXRA5Y, TMEM132E, RPS2P28, OR2H4P, DIO3, GPBAR1, SYNGR4, HNRNPA1P9, AC130709.1,
CD248, RP11-293B20.2, GPRC5B, CLEC2L, ZNF648, KRTAP5-6, VPS37D, BTBD17, RP11-834C11.12, SF3A3P2, ZBTB12, TTYH2, NAA60, CTB-14A14.2, RP11-671M22.4, KCNF1, CCDC71, ALK, DUX4L32, OTUD7A, LRRTM1, RP11-512F24.1, ATP4A, SIAH3, ZNF786,
PRRT4, PSTK, CCDC197, ZBED1P1, ZNF425, AC009336.19, PAX2, MAFIP, PCDHA1, PCGF2, FLRT1, ROR2, PCDH8, EXTL2P1, AQP7P2, PDIA4, ZNF212, C2CD4D, KCND3, RPTOR, RSPH14, GPR135, SPSB3, CPNE6, BTNL2,
ZNF618, PCDHA7, ZBTB45P1, RP11-293B7.1, CASKIN1, ZNF511-PRAP1, RP13-395E19.2, TRIL, EBLN1, SERPINH1P1, NDUFB8P1, RPS27P15, TNRC18, CCDC188, RP11-1212A22.1, ESPNL, CDK2AP2P1, RTN4R, LLGL1, LHX1, TUBA3E, RPSAP20, ARMC5, OTOG, FAM181A,
CD177P1, CRHR2, ZNF703, AC009133.22, H3C6, NACAD, ABCD1P5, P3H3, ZIC4, CHRNA1, VASN, H3-4, RAB3IL1, DNAAF5, AMD1P2, GRM4, AQP7P3, PLAC9, TCF7L1, DNPH1, RPRM, VN1R25P, CTNNA2, RP11-266I3.9, CNTN2,
GRK1, TELO2, KCP, SPATA25, WDR86, PRKAR1B, KCNA5, PRRX2, ZSCAN25, MAPK8IP3, NOTCH3, CREBBP, OR4E1, OAF, CENPVL1, RP11-141O19.1, CPXM1, SLIT1, KCNQ4, XAB2, RP11-696L21.2, MAG, GLIS2, RP11-183E9.2, WDR24,
BNIP3P32, CCDC78, NELL1, CTB-164L20.1, RP4-669P10.19, SAGE2P, TGFB3, ATP4B, METTL24, MLST8, ADAMTS10, RP11-335E8.1, TSC2, CHRNG, RP3-384D21.2, IRF2BPL, AC004854.5, DTX1, TLE3, KIRREL3, KCNH2, EHMT2, SSPOP, RFLNA, RCOR2,
PLXNA2, HNRNPA3, KRABD3, HNRNPA1L2, ANKRD26P3, ENHO, DPYSL4, TMEM108, SV2C, PKDCC, NTHL1, POLR2A, CDKN1C, AC083863.5, TCF3, MGRN1, SLC7A8, BCAN, WDR6, TCEA2, ZNF282, NTN3, SLC8A2, DOC2B, TSPAN32,
FOXO3B, RFPL4AP1, FAM90A17, INTS1, SLC18A3, ST8SIA2, BICD1P1, LRIG1, SEPTIN5, JPH4, FAM166AP6, TBL3, ARHGEF17, DDX11L1, CFL1P3, ABHD17AP1, CYP26B1, CCNF, DVL3, RAB6B, SOST, RPS6P8, ALKBH4, PPP6R2P1, CRB2
